Organism: Caenorhabditis elegans
Source: WormEnrichr library Coexpression Predicted GO Biological Process 2018
Set type: genes predicted for the term from their co-expression with genes already linked to it

Genes (67):
act-2, ani-1, apc-1, ari-1.4, athp-2, cas-2, cdc-25.1, cec-10, cku-70, cpb-3, ctf-4, cyk-4, daf-18, dna-2, dscc-1, eri-1, exo-3, F52B5.2, glp-1, gon-4, hcp-4, him-1, him-17, hira-1, hsr-9,
htp-3, icp-1, ifet-1, isw-1, lex-1, mcm-10, mes-4, mre-11, msh-2, msh-6, mut-7, nasp-2, nmy-2, npp-10, npp-14, orc-1, pash-1, pgap-1, pig-1, plk-1, pold-1, pole-1, rad-50, rad-51, rcor-1,
rga-3, scc-1, sep-1, sin-3, sluh-7, smc-4, smgl-2, snpc-1.2, sun-1, tbc-2, tdpt-1, tim-1, ulp-1, usip-1, wee-1.3, zipt-2.4, ztf-8

Gene list: hermaphrodite germ-line sex determination (GO:0040021)
